Digestive System Neoplasms
Homo sapiens, DisGeNET, all sources

UMLS: C0012243
Class: Neoplastic Process

Score 0.3 or more (2):
- GHSR (growth hormone secretagogue receptor)
- TYMS (thymidylate synthetase)

Score below 0.1, mostly text-mined (10):
NME1 HMGB2 HMGB3 IL17A LCN2 CCL21 EIF5A2 IL17F MACC1 MIR29A
